Organism: Rattus norvegicus
Source: Gene Ontology annotations
Aspect: molecular function
Further genes annotated only to more specific terms: 2003
Evidence codes: IBA biological aspect of ancestor; IEA electronic annotation; ISO sequence orthology; ISS sequence or structural similarity

Genes annotated directly (4):
- Cd209a (CD209a molecule): enables, IEA; ISO
- Clec4g (C-type lectin domain family 4, member G): enables, IEA; ISO
- Fcna (ficolin A): enables, IBA
- Fcnb (ficolin B): enables, ISS; IBA; IEA; ISO

Genes annotated directly: enables, IEA (6):
Gpi, Gckr, Gfpt2, Nod2, Trem2, Gfpt1

GO term: carbohydrate derivative binding
Binding to a carbohydrate derivative.
Identifier: GO:0097367
Parent terms: is a binding
Child terms with annotated genes: lipopolysaccharide binding (55); nucleoside binding (10); glycosaminoglycan binding (174); chitin binding (8); galactoside binding (7); muramyl dipeptide binding (1); ribonucleotide binding (1700); purine deoxyribonucleotide binding (6); pyrimidine deoxyribonucleotide binding (2); sialic acid binding (16); lysophosphatidic acid binding (8); proteoglycan binding (41); glycolipid binding (29); fructose-6-phosphate binding (5); lipoteichoic acid binding (7); ADP-D-ribose binding (3); poly-ADP-D-ribose binding (5); advanced glycation end-product binding (1)
